Organism: Danio rerio
Source: Gene Ontology annotations
Aspect: biological process
Evidence codes: IBA biological aspect of ancestor; IEA electronic annotation; IMP mutant phenotype

Genes annotated directly (3):
- thraa: acts upstream of or within, IMP PMID:26802880 | involved in, IBA; IEA
- thrab: involved in, IEA
- thrb: involved in, IBA; IEA

GO term: thyroid hormone receptor signaling pathway
A nuclear receptor-mediated signaling pathway initiated by a thyroid hormone  binding to an intracellular receptor of the nuclear receptor protein family, and ending with regulation of a downstream cellular process, e.g. transcription.
Identifier: GO:0002154
Synonyms: thyroid hormone mediated signalling pathway
Parent terms: is a hormone-mediated signaling pathway; is a nuclear receptor-mediated signaling pathway
